Organism: Homo sapiens
Source: Enrichr library Rummagene transcription factors
Set type: gene sets mined from supplementary tables of open-access papers
Resource: https://rummagene.com/

Genes (71):
HMGN5, NR1H2, NR1H3, NR1H4, NR1I2, NR1I3, NR2C2AP, NRAP, NRAS, NRBF2, NRBP1, NRDC, NRG1, NRG2, NRGN, NRIP1, NRIP2, NRIP3, NRL, NRM, NRN1, NRP1, NRP2, NRTN, NRXN3,
NSDHL, NSFL1C, NSL1, NSMAF, NSMCE1, NSMCE2, NSUN5, NSUN5P2, NT5C, NT5C1B, NT5C1B-RDH14, NT5C2, NT5C3B, NT5DC1, NT5DC2, NT5DC3, NTAN1, NTF3, NTHL1, NTN1, NTN3, NTN4, NTNG1, NTNG2, NTRK1,
NTRK2, NTRK3, NTS, NTSR1, NTSR2, NUAK1, NUB1, NUBP1, NUBP2, NUBPL, NUCB1, NUCB2, NUDC, NUDCD1, NUDCD3, NUDT1, NUDT10, NUDT11, NUDT12, NUDT16, NUDT18

Gene set: PMC3930188-813067.f1.pdf-97-NR0B1 NR0B1
Study: PMC3930188
